Gene set: MGRN1
Species: Homo sapiens
Database: Harmonizome dataset Pathway Commons Protein-Protein Interactions
Description: mahogunin ring finger 1, E3 ubiquitin protein ligase. Mahogunin (MGRN1) is a C3HC4 RING-containing protein with E3 ubiquitin ligase activity in vitro.[supplied by OMIM, Apr 2004] (NCBI Entrez Gene Database, 23295)
Link: http://www.ncbi.nlm.nih.gov/gene/23295
Set type: interacting protein
Association: protein-protein associations from low-throughput or high-throughput protein-protein interaction data
Measurement: association by data aggregation

Genes (28):
FBXO6, MRAP, HTT, MC1R, UBE2W, UBE2E1, ELAVL1, TRIM74, UBE2J2, UBE2Q2, UBE2D4, SQSTM1, UBC, UBE2D1, MC2R, UBE2D3, MC4R, ITCH, UBE2I, NEDD4, UBD, HSPA4, TSG101, TUBA4A, UBE2G2,
UBE2D2, UBE2T, ATXN3
